ZNF563 (zinc finger protein 563)
Homo sapiens, ChEA3 tissue library, muscle

Content: genes co-expressed with the factor in samples of this tissue

Co-expressed genes (300):
MDS2, RP11-310N16.1, ZNF90P1, RP11-382D8.5, RP5-961K14.2, PABPC1P11, AC012454.4, FAM74A4, CRTAM, RP11-2I17.1, RP11-254B13.4, ZNF724, RP11-804M7.1, PRR23C, RHBDL2, RP11-208P4.1, RPL7P38, EIF3EP2, RP1-217P22.2, RP11-849H4.2, NLRP8, CHRNB4, AL360294.1, RP11-266I3.1, LRRC37A5P,
AC021016.7, NMUR1, PLA2G2D, FNBP1P1, MTCO3P21, RPL7P13, ZP2, RP11-435F13.2, EEF1GP4, RP11-791G16.2, RPL7P25, SVOP, OTUD6A, RP11-864G5.1, RP11-262D11.2, IGHVII-28-2, RP3-417G15.1, RPL9P32, RP11-401L13.4, RPS6P20, RPL7P50, RP11-355O1.7, CTD-2651B20.5, FUT6, RP13-824C8.2,
RPS5P3, CELA2A, FANCD2OS, FAAP24, RP11-55K22.2, CTD-2290C23.1, RPL6P25, CTC-484M2.1, RP11-209A2.1, MYH16, CYP3A43, AGXT, RPL5P17, MYCBPAP, RPL29P25, KLK11, DNASE1L3, FTH1P3, RPS7P15, LIPC, RP11-423E7.1, TMEM52B, SSX5, CTD-2194F4.2, RP11-539G18.1,
ZNF729, RPL5P11, RPL23AP61, BSND, RP11-182I10.1, C8orf44, RP11-557J10.3, RP11-685B14.1, DEPDC4, FAM186A, ATAD3C, RPL23AP30, RPL6P12, PCDHA9, RPL23AP11, ACTG1P3, RP11-382J24.2, RP11-270M14.1, RPS6P22, GAPDHP23, AC007016.3, RP11-185N2.1, RP11-309P22.1, EIF4A2P2, EEF1A1P42,
RPS7P4, CEACAM8, CATSPER2P1, GAPDHP15, PAEP, RP11-616K22.1, RP11-452J6.2, CH17-184J24.1, RPL7P18, KARS1P1, FAUP1, FTH1P1, AC156455.2, AC068491.3, OTOA, ATP5F1CP1, NPM1P34, RP11-295H24.3, GSDMA, RP11-640N20.6, PSMC1P7, RPL23AP86, PRDX1P1, RPL9P18, RPL7AP14,
RPL7AP25, ZNF570, HSPE1P10, HNRNPDLP2, RP11-754I20.3, TRMT10B, RPL7P15, RPSAP32, SMIM22, IMMTP1, FTH1P4, RP11-293F5.8, RPL7P53, RPL7AP57, HNRNPA1P41, AC004158.1, GTF2IP14, EEF1B2P6, RP11-54C4.2, GAPDHP28, RP11-464I4.1, HMGB1P20, SH2D6, SDHDP1, CYCSP1,
ACTBP12, NDUFB10P1, AC009967.3, NPM1P5, RP4-597J3.1, HNRNPA1P34, CTD-2521M24.13, TPT1P6, ATP5F1AP1, CYCSP55, GAPDHP14, GAPDHP41, ST13P10, TPM3P2, SLC52A3, CHCHD2P2, RP11-369K16.1, TPM3P4, EIF1P3, GAPDHP32, C2CD4A, HNRNPA1P60, ACTG1P16, NBR2, CYCSP34,
ACTBP14, ACTG1P24, CCT4P1, ACTG1P18, HMGB1P35, NBPF13P, LLNLF-187D8.1, RPS11P5, KCNC2, VSIG1, HSD17B13, MOGAT3, ZBTB3, SERBP1P1, RPSAP49, RP3-469D22.1, RP11-37J13.1, RP1-101G11.2, SHISAL2A, HNRNPA1P67, ACTG1P19, COX6CP16, ST13P3, RPL7AP6, FGF22,
ST13P6, RPSAP15, RPL7P59, IL12RB1, RPS4XP17, GAPDHP67, BTF3P9, AMD1P4, RPL9P25, ZNF630, CYP1A2, TPM3P8, ZNF726, MS4A10, CYP20A1, AC009022.1, TLR10, CCDC198, GAPDHP38, ZNF136, RP11-488L18.1, AL365202.1, TTC22, C2orf80, FAM182B,
AICDA, EEF1A1P28, CIBAR1P2, VDAC1P7, XRCC6P2, CTD-2192J16.15, RPL10P1, FTH1P11, CFAP97D1, POTEE, H2BC26, UGT2B4, ZNF616, HAVCR1, RP11-345J13.1, LCTL, RASSF6, ZNF836, NPIPA2, RP11-144L1.8, RPL4P2, ODAD2, HNRNPA1P7, AC007969.5, ADGRE4P,
PRSS27, AC010287.1, ZNF329, CCL28, AC003080.4, MIOX, NPM1P50, RPL13P6, CASP16P, METTL6, HNRNPA1P70, ACKR2, MEI1, AARD, RP4-814D15.2, VMAC, SANBR, ZNF439, RPL13AP6, PRAMEF19, RP11-343H5.4, PMCHL1, TRAPPC2, KLK10, CCDC27,
TTLL10, LDHAP5, CABP4, RPL10P3, GBP6, RPS14P8, CGAS, HAMP, GAPDHP2, FBXW12, DNAJC5B, SLC6A11, CRX, RP11-299L17.1, TRNT1, VENTX, MATK, LPAL2, NEK5, RPS6P25, ZNF430, VDAC1P6, IZUMO1, APOBEC3D, AC111200.2
